# Angelman syndrome due to a point mutation

Organism: Homo sapiens
Source: Orphanet rare diseases and associated genes

Associated genes (1):
- UBE3A (ubiquitin protein ligase E3A): disease-causing germline mutation(s) (loss of function), PMID:22670133 PMID:24876791 PMID:25212744

Identifier: ORPHA:411511
Parent terms: is a Angelman syndrome
